ZNF84 (zinc finger protein 84)
Homo sapiens, ChEA3 tissue library, prostate

Content: genes co-expressed with the factor in samples of this tissue

Co-expressed genes (300):
POLI, ZNF10, OGA, ZNF780B, MTERF2, ZDHHC17, ZNF606, ZNF528, SYNRG, ATRX, CCDC14, PIAS2, PCMTD1, RPAIN, SRSF6, ZKSCAN1, TP53INP1, ZNF559, NAIP, KIDINS220, SECISBP2L, GOLGA6L9, MIA3, USP9Y, DCAF16,
SPG11, LONP2, KRABD2, MYEF2, ZBTB37, ZNF721, AL354822.1, CPSF6, ATOSA, STEAP2, KIAA0232, MLH3, MRTFB, KRABD5, ZNF189, PTGR2, ACADSB, SPIN3, RELCH, ZNF33B, DMXL2, ARFGEF3, RBL2, ZNF320, TXLNGY,
DENND11, CFAP70, ZNF268, HDHD2, TTC19, GOLGA8B, ZNF708, MBTD1, SNAPC3, NKTR, EPM2AIP1, GOLGA8A, TRIM52, APH1B, BDP1, SMAD9, AKAP11, FAM111A, ETFBKMT, ZDHHC21, UBE3A, ZMAT1, DENND4C, SLX4IP, BRWD1,
CHD6, PBRM1, SCAF11, DPY19L3, DAAM1, AFF4, SYNJ2BP, ARHGEF9, CCDC186, IFT88, CH17-64J14.4, SENP6, RABEP1, CLK3, ZNF207, SHTN1, TLCD5, DOP1A, UBN2, GUSBP2, XIAP, OGT, TTC3, MSI2, RBM39,
RALGAPA1, CYFIP2, JMY, SS18L1, BCLAF1, KIF3A, MTERF4, N4BP2L2, ZFYVE16, ZSCAN23, DYNC1LI2, YPEL1, TMEM144, ZNF253, NCOR1, ATG2B, LUC7L2, TTC3P1, VPS13C, TMOD2, PHKB, CDK19, ARID2, ZNF667, PLCB4,
NPEPPS, ZNF140, MON2, DNASE1, SEMA6A, ULK2, GCC2, FOXO3, USP32P2, ZNF542P, CEP290, MYH10, RSRC2, ZNF559-ZNF177, ZNF418, ZNF75D, COQ7, SCAI, N4BP2, SLC30A4, NFAT5, RP11-1023L17.1, PTGR3, TBCEL, ZNF33A,
ZNF782, PAN3, CBFA2T2, GUCY1A1, USP47, ZNF682, ZNF236, KMT5B, TTC14, ZNF529, SETDB2, PCGF3, RP11-124L9.2, PHF10, ZNF280D, ZNF780A, ZNF181, MTND4P20, GLYATL1, ZNF417, ZNF587, SREK1, SENP7, VN1R1, ZNF717,
APPL2, PAXBP1, SON, ZNF891, ZBTB44, SLC30A9, ZFP28, GPRASP3, BTAF1, BMPR2, ZNF254, MAGI1, ZNF43, ZNF737, MPV17L, NHLRC3, RANBP2, CYP2C9, POU2F1, BX004987.1, MPDZ, DDX17, TRIM13, TTC21B, ZNF621,
NPIPA1, SESN3, WDR19, PHF12, ZNF790, GOLGB1, TSC1, ZNF493, AC092881.1, TRNT1, SLC25A27, ZNF141, ALG13, RLIM, MED28, PRKD1, CREBZF, ZFP14, ZNF260, LRP6, MAP1B, BICD1, SLC25A36, GK5, PCLO,
ZNF83, BBIP1, MAPKAPK5, LATS1, SLC2A11, WDR73, COBLL1, HERC2P9, ABCA5, ICA1, TAB3, ADNP, PCMTD2, TNRC6B, NEBL, ZNF449, ZNF776, ZNF91, ARMCX3, DDX42, ZFP30, PYGO1, ARRDC3, GASK1B, ZNF772,
DDX3Y, PCNX4, PLA2G6, TBX3, ZNF431, PLA2G12A, AC074141.3, SETD5, TAS2R30, ZNF160, PHC3, PPFIA2, MINDY2, NAALADL2, TNRC6A, FNBP1L, RGPD6, ATP11B, HECTD2, BLTP1, GRK3, ZNF117, SHPRH, ZNF44, TARS3,
KANSL1L, WSB1, ZNF671, TRIP11, ZNF507, ZNF441, ARHGAP12, ZNF397, ZNF226, ZNG1A, SNX1, PIK3C2A, TET2, NUFIP2, MARF1, RCOR3, CLCN3, ADGRV1, ATM, ZNF664, MOB1B, TOGARAM1, KMT2C, FAM219B, CHD2
